# CDKN1B

Organism: Homo sapiens
Source: Enrichr library Transcription Factor PPIs
Set type: proteins that physically interact with the named protein or belong to its complex

Genes (93):
- CUL4A (cullin 4A)
- SFN (stratifin)
- UBB (ubiquitin B)
- RAN (RAN, member RAS oncogene family)
- CTCF (CCCTC-binding factor)
- PRKCA (protein kinase C alpha)
- CUL1 (cullin 1)
- SKP2 (S-phase kinase associated protein 2)
- YWHAE (tyrosine 3-monooxygenase/tryptophan 5-monooxygenase activation protein epsilon)
- VCP (valosin containing protein)
- KPNA4 (karyopherin subunit alpha 4)
- CCND2 (cyclin D2)
- UCHL1 (ubiquitin C-terminal hydrolase L1)
- UBE3A (ubiquitin protein ligase E3A)
- UBE2B (ubiquitin conjugating enzyme E2 B)
- CASP8 (caspase 8)
- H1-1 (H1.1 linker histone, cluster member)
- RPS6KA3 (ribosomal protein S6 kinase A3)
- CDK6 (cyclin dependent kinase 6)
- CDK1 (cyclin dependent kinase 1)
- YWHAQ (tyrosine 3-monooxygenase/tryptophan 5-monooxygenase activation protein theta)
- PIM1 (Pim-1 proto-oncogene, serine/threonine kinase)
- PIN1 (peptidylprolyl cis/trans isomerase, NIMA-interacting 1)
- H1-5 (H1.5 linker histone, cluster member)
- MAPK8 (mitogen-activated protein kinase 8)
- UBA1 (ubiquitin like modifier activating enzyme 1)
- CCNE1 (cyclin E1)
- ELAVL1 (ELAV like RNA binding protein 1)
- KPNA5 (karyopherin subunit alpha 5)
- CDKN1A (cyclin dependent kinase inhibitor 1A)
- SPDYA (speedy/RINGO cell cycle regulator family member A)
- GSK3B (glycogen synthase kinase 3 beta)
- NUP50 (nucleoporin 50)
- CDK2 (cyclin dependent kinase 2)
- YWHAH (tyrosine 3-monooxygenase/tryptophan 5-monooxygenase activation protein eta)
- CDK3 (cyclin dependent kinase 3)
- RB1 (RB transcriptional corepressor 1)
- UHMK1 (U2AF homology motif kinase 1)
- KPNA3 (karyopherin subunit alpha 3)
- MCM7 (minichromosome maintenance complex component 7)
- MAPK14 (mitogen-activated protein kinase 14)
- CCNB1 (cyclin B1)
- RBX1 (ring-box 1)
- CKS1B (CDC28 protein kinase regulatory subunit 1B)
- YWHAZ (tyrosine 3-monooxygenase/tryptophan 5-monooxygenase activation protein zeta)
- TSC1 (TSC complex subunit 1)
- CSNK2A1 (casein kinase 2 alpha 1)
- CDK4 (cyclin dependent kinase 4)
- SKP1 (S-phase kinase associated protein 1)
- NUTF2 (nuclear transport factor 2)
- MAPK10 (mitogen-activated protein kinase 10)
- SGK1 (serum/glucocorticoid regulated kinase 1)
- KPNA6 (karyopherin subunit alpha 6)
- CCNA2 (cyclin A2)
- MAPK3 (mitogen-activated protein kinase 3)
- DYRK1B (dual specificity tyrosine phosphorylation regulated kinase 1B)
- ABL1 (ABL proto-oncogene 1, non-receptor tyrosine kinase)
- CDC34 (cell division cycle 34, ubiquitin conjugating enzyme)
- AKT3 (AKT serine/threonine kinase 3)
- CAMK2A (calcium/calmodulin dependent protein kinase II alpha)
- KPNB1 (karyopherin subunit beta 1)
- CDK5 (cyclin dependent kinase 5)
- UBE2D2 (ubiquitin conjugating enzyme E2 D2)
- STMN1 (stathmin 1)
- RNF123 (ring finger protein 123)
- XPO1 (exportin 1)
- PRKAA1 (protein kinase AMP-activated catalytic subunit alpha 1)
- UBAC1 (UBA domain containing 1)
- TRIM21 (tripartite motif containing 21)
- AKT1 (AKT serine/threonine kinase 1)
- ARHGDIA (Rho GDP dissociation inhibitor alpha)
- TSC2 (TSC complex subunit 2)
- MAPK1 (mitogen-activated protein kinase 1)
- UBC (ubiquitin C)
- SRC (SRC proto-oncogene, non-receptor tyrosine kinase)
- CCNA1 (cyclin A1)
- CDK5R1 (cyclin dependent kinase 5 regulatory subunit 1)
- LGALS4 (galectin 4)
- LYN (LYN proto-oncogene, Src family tyrosine kinase)
- GRB2 (growth factor receptor bound protein 2)
- KAT2B (lysine acetyltransferase 2B)
- CCND1 (cyclin D1)
- COPS5 (COP9 signalosome subunit 5)
- YES1 (YES proto-oncogene 1, Src family tyrosine kinase)
- IRF1 (interferon regulatory factor 1)
- DDB1 (damage specific DNA binding protein 1)
- CCNE2 (cyclin E2)
- YWHAG (tyrosine 3-monooxygenase/tryptophan 5-monooxygenase activation protein gamma)
- YWHAB (tyrosine 3-monooxygenase/tryptophan 5-monooxygenase activation protein beta)
- CCND3 (cyclin D3)
- RCHY1 (ring finger and CHY zinc finger domain containing 1)
- TRAF2 (TNF receptor associated factor 2)
- AKT2 (AKT serine/threonine kinase 2)
